Endexine
Homo sapiens, Harmonizome dataset COMPARTMENTS Text-mining Protein Localization Evidence Scores 2025

Link: http://amigo.geneontology.org/amigo/term/GO:0043671
Set type: cellular component
Association: protein-cellular component associations from automated text-mining of biomedical literature
Measurement: association by text-mining

Genes (45):
- KIN (Kin17 DNA and RNA binding protein)
- ACER1 (alkaline ceramidase 1)
- API5 (apoptosis inhibitor 5)
- ACER2 (alkaline ceramidase 2)
- HSD17B12 (hydroxysteroid 17-beta dehydrogenase 12)
- TXNL4B (thioredoxin like 4B)
- BRK1 (BRICK1 subunit of SCAR/WAVE actin nucleating complex)
- IFT57 (intraflagellar transport 57)
- UBA52 (ubiquitin A-52 residue ribosomal protein fusion product 1)
- FA2H (fatty acid 2-hydroxylase)
- SYCP2 (synaptonemal complex protein 2)
- SRI (sorcin)
- TXK (TXK tyrosine kinase)
- BCL2L13 (BCL2 like 13)
- UGP2 (UDP-glucose pyrophosphorylase 2)
- PMS1 (PMS1 homolog 1, mismatch repair system component)
- BBS1 (Bardet-Biedl syndrome 1)
- ELOVL6 (ELOVL fatty acid elongase 6)
- TMBIM4 (transmembrane BAX inhibitor motif containing 4)
- RAD51C (RAD51 paralog C)
- REC8 (REC8 meiotic cohesin complex component)
- TXNDC9 (thioredoxin domain containing 9)
- SCGB1A1 (secretoglobin family 1A member 1)
- SPO11 (SPO11 initiator of meiotic double strand breaks)
- PRODH (proline dehydrogenase 1)
- MYB (MYB proto-oncogene, transcription factor)
- AMY2B (amylase alpha 2B)
- PON1 (paraoxonase 1)
- BUB1 (BUB1 mitotic checkpoint serine/threonine kinase)
- AMY1B (amylase alpha 1B)
- AMY2A (amylase alpha 2A)
- GLRX (glutaredoxin)
- PFN4 (profilin family member 4)
- PFN3 (profilin 3)
- HPGDS (hematopoietic prostaglandin D synthase)
- PPIA (peptidylprolyl isomerase A)
- LY96 (lymphocyte antigen 96)
- TSLP (thymic stromal lymphopoietin)
- NPC1 (NPC intracellular cholesterol transporter 1)
- IL13 (interleukin 13)
- PTCH1 (patched 1)
- PFN1 (profilin 1)
- MLH1 (mutL homolog 1)
- ADCY10 (adenylate cyclase 10)
- CD1D (CD1d molecule)
